spinal ganglion
Homo sapiens, Harmonizome dataset TISSUES Experimental Tissue Protein Expression Evidence Scores

A ganglion on the dorsal root of each spinal nerve that is one of a series of ganglia lodging cell bodies of sensory neurons. (BRENDA Tissue and Enzyme Source Ontology, BTO_0001264)

Set type: tissue
Association: protein-tissue associations by integrating evidence from experimental studies
Measurement: association by data aggregation

Genes (26):
- CALM2 (calmodulin 2)
- RPL32 (ribosomal protein L32)
- RPL27A (ribosomal protein L27a)
- RPLP1 (ribosomal protein lateral stalk subunit P1)
- NUP210L (nucleoporin 210 like)
- RPL41 (ribosomal protein L41)
- RPS11 (ribosomal protein S11)
- RPS15 (ribosomal protein S15)
- RPS18 (ribosomal protein S18)
- VIM (vimentin)
- TMSB4XP8 (TMSB4X pseudogene 8)
- PMP22 (peripheral myelin protein 22)
- RPL39 (ribosomal protein L39)
- NEFL (neurofilament light chain)
- TUBA1A (tubulin alpha 1a)
- RPL37A (ribosomal protein L37a)
- RPS23 (ribosomal protein S23)
- RPS29 (ribosomal protein S29)
- TMSB4X (thymosin beta 4 X-linked)
- FTH1 (ferritin heavy chain 1)
- S100A10 (S100 calcium binding protein A10)
- B2M (beta-2-microglobulin)
- APOD (apolipoprotein D)
- TMSB10 (thymosin beta 10)
- UBC (ubiquitin C)
- TPT1 (tumor protein, translationally-controlled 1)
